Organism: Mus musculus
Source: miEAA, miRTarBase mature

microRNAs (2):
- mmu-miR-1971
- mmu-miR-1981-5p

microRNA set: Tead4
